Organism: Homo sapiens
Source: ChEA3 tissue library, endocrine glands
Content: genes co-expressed with the factor in samples of this tissue

Co-expressed genes (300):
TTLL13, SSTR1, SLCO6A1, RP11-451F20.1, VDAC1P3, RDH8, RP5-850E9.3, STAC, RGS9BP, NLE1, MYRFL, ZNF285BP, SLC17A1, RP11-313I2.10, RP11-1100L3.4, FAM131C, RP11-5P18.10, RP11-66N5.2, CTA-85E5.6, OPALIN, RP11-566K11.2, RP1-300I2.2, GDF1, UNC93B4, VN1R51P,
CTC-571O20.1, SESN2, RPSAP70, THAP12P8, RP11-109L13.5, MRPL40P1, POM121L2, FAM197Y9, AL590762.7, RP11-844G16.1, TRIM50, PTX3, ALG1L7P, RP11-740N7.4, GPR101, RP11-495P10.9, HSFX2, ADAM21P1, LCE5A, USP17L23, CH17-128G5.1, PSAT1, TGM4, PGLYRP4, FAM27E2,
GOLGA6B, DGAT2L7P, OR52E1, ABCG8, RP11-10F11.2, CACNG5, RPL12P44, VN1R96P, PVALEF, RP11-34H11.3, OR4G2P, RP11-629O4.1, HAUS1P2, RP11-419M24.1, EIF4BP4, AF146191.8, RP11-182E14.1, CSTP2, MICC, TMEM82, ACE3P, NECAP1P1, CST9, DEFB127, ACTL9,
CTD-2195M18.2, IGLVV-58, CYP4F9P, RP11-140C5.3, RP11-636N17.1, RP11-791G16.5, DNAI2, NENFP2, SDR42E1P1, RP11-747I9.1, RP13-75G22.1, RP11-116B19.2, HNRNPA1P58, OR5M4P, RP11-47A17.2, RP1-305G21.1, GRM5, CTC-447K7.1, PPIL1P1, EVX2, PABPC1P5, RP11-483E23.3, IGLVI-38, USP17L27, USP17L28,
USP17L29, USP17L30, KIF18BP1, ACTR3BP2, LRRC37A12P, TMEM198, OR5D18, BNIP5, PPP1R2P4, TRIM67, MSMB, HAUS6P3, USP17L5, RP5-1132H15.3, BTBD6P1, IGHVIII-11-1, CERS1, C8orf74, RP11-440D17.5, RP11-12L8.2, SLC7A1, SEPTIN11, EPX, MRPL2P1, KATNBL1P2,
ARSLP1, IZUMO1R, OR2A12, RP11-1217F2.17, ASPHD2, AC013403.13, RFPL3, RP11-54C4.2, TRBV6-1, SDR42E1P4, SDR42E1P2, RP11-292I17.1, CYP26A1, AC105342.1, RP5-1136G13.1, METTL13, RP11-355B11.1, NCLN, RP11-170N16.1, RP11-73M18.2, MRPS6P4, TRIM60P15, FAM166AP10, MNX1, MTND6P6,
GARS1, RP11-101B14.1, HTR6, IGSF23, SPMIP7, SPACA5B, RP11-503I22.2, RP1-153P14.3, CYP2G1P, KRT17P2, OR2A5, CFAP119, STC2, RP11-266L9.3, ERICH2, OR7E148P, ENPP7P14, FAM209B, MTHFD2, RP11-588F10.1, OR6M2P, CTD-3187F8.15, SH3GL1P2, AC000081.2, EEF1A2,
TRIB3, RP5-966M1.7, RP11-1084J3.3, IGKV1OR2-2, YBX3P1, MYH16, MCCD1P2, USP32P3, DNAJA1P5, GAPDHP54, FOSL1P1, CROCCP5, SLC35G6, OR1F1, ELL2P3, CH507-42P11.2, FBLIM1, GLYATL1P4, CTB-95D12.1, YBX1, RP11-211A18.2, LINC02693, GFRA1, ANXA2P3, FGD1,
SERPINH1P1, IPO4, SIRPA, BMP10, KRT18P8, CHCHD4P3, LRIT2, VN1R46P, RHBDL1, ACTN1, OR10H1, RP11-697E2.6, RP11-452D2.1, RP11-160C18.2, RP11-115N12.1, TRIM25, RP11-460I13.6, CATSPERQ, CDKN2A, TNFRSF10B, SETP14, RP11-588L15.1, CMTM1, EIF5A, QRFP,
RP11-434D2.10, ALG1L6P, PRR32, CUBNP3, AC024937.2, BRI3P1, FEN1, RP11-1166P10.1, RRP9, ELF4, HLA-P, SLC45A1, CLGN, INA, ASPRV1, SCGN, ALOX15P2, CLPTM1, PTDSS1, PLEKHG7, SLC7A11, MYO1B, TSR1, RP13-77O11.11, RP11-379K17.9,
NKAIN1P1, KCNJ18, SLC9A5, SERPINE3, ASPHD1, CH507-236L23.2, CH507-338C24.2, PSMD11, NOL6, IRAK1, HNRNPAB, SLC1A5, RP11-433O3.1, NPIPB1P, CTD-2651C21.3, USH1G, LOXL2, GABRR3, RAB35, ATAD3A, VGF, JPT2, CHAF1A, LRRC59, FAM24B,
UCK2, PIP5K1P1, FOXD4L1, KIAA0319, PCSK4, SIGLEC17P, GPRIN1, KRT18P15, MROH2B, RAB5IF, RPS7P5, TTYH3, PVR, RP11-1365D11.1, COLQ, AC018755.16, ABCF2, POLD2, RP11-665C16.8, POM121, RBPJL, NOC2L, FGF2, TMEM201, RPL30P7

Transcription factor: PRDM12 (PR/SET domain 12)
